PSIP1 (PC4 and SRSF1 interacting protein 1)
Homo sapiens, TransmiR v3, ChIP-seq

Level 1: binding at a predicted promoter (24):
- hsa-mir-128-1
- hsa-mir-4442
- hsa-mir-613
- hsa-mir-4804
- hsa-mir-1243
- hsa-mir-4296
- hsa-mir-4657
- hsa-mir-3975
- hsa-mir-15b
- hsa-mir-9903
- hsa-mir-12136
- hsa-mir-1302-3
- hsa-mir-10396a
- hsa-mir-6859-2
- hsa-mir-3648-2
- hsa-mir-1284
- hsa-mir-6724-3
- hsa-mir-8078
- hsa-mir-3666
- hsa-mir-16-2
- hsa-mir-548aq
- hsa-mir-8082
- hsa-mir-1302-10
- hsa-mir-6889

Level 2: binding at a promoter supported by high-throughput data (7):
- hsa-mir-1296
- hsa-mir-3150a
- hsa-mir-6859-3
- hsa-mir-4668
- hsa-mir-155
- hsa-mir-6502
- hsa-mir-5006
